# Metatropic dwarfism

Organism: Homo sapiens
Source: Enrichr library Rare Diseases AutoRIF Gene Lists
Set type: genes associated with a disease
Resource: https://amp.pharm.mssm.edu/geneshot/

Genes (15):
- C2 (complement C2)
- TRPV4 (transient receptor potential cation channel subfamily V member 4)
- COL11A2 (collagen type XI alpha 2 chain)
- MAL (mal, T cell differentiation protein (MAL blood group))
- COL11A1 (collagen type XI alpha 1 chain)
- COL2A1 (collagen type II alpha 1 chain)
- COL1A1 (collagen type I alpha 1 chain)
- TGFB1 (transforming growth factor beta 1)
- SOX9 (SRY-box transcription factor 9)
- RUNX2 (RUNX family transcription factor 2)
- NUCLEOLIN (nucleolin multifunctional protein)
- AUH (AU RNA binding methylglutaconyl-CoA hydratase)
- BMP2 (bone morphogenetic protein 2)
- COL10A1 (collagen type X alpha 1 chain)
- CHAT (choline O-acetyltransferase)
